# RP3-467N11.1

Organism: Homo sapiens
Source: miEAA, NPInter mature

microRNAs (1):
- hsa-miR-106a-3p
